Disease: cannabis abuse
Species: Xenopus laevis
Database: Alliance of Genome Resources disease annotations
Description: A substance abuse that involves the recurring use of cannabis despite negative consequences.
Identifier: DOID:9505
Synonyms: cannabis related disorder; cannabis use disorder; hashish abuse; marihuana abuse; marijuana abuse
Parent terms: is a substance abuse
Evidence codes: IEA electronic annotation

Associated genes (13):
- bche.L (butyrylcholinesterase L homeolog): marker via orthology, IEA based on BCHE (Hsa)
- bche.S (butyrylcholinesterase S homeolog): marker via orthology, IEA based on BCHE (Hsa)
- bchel.L (butyrylcholinesterase like L homeolog): marker via orthology, IEA based on BCHE (Hsa)
- bchel.S: marker via orthology, IEA based on BCHE (Hsa)
- comt.2.S (catechol-O-methyltransferase gene 2 S homeolog): implicated via orthology, IEA based on COMT (Hsa)
- comt.L (catechol-O-methyltransferase L homeolog): implicated via orthology, IEA based on COMT (Hsa)
- comt.S (catechol-O-methyltransferase S homeolog): implicated via orthology, IEA based on COMT (Hsa)
- drd4.L (dopamine receptor D4 L homeolog): implicated via orthology, IEA based on DRD4 (Hsa)
- drd4.S (dopamine receptor D4 S homeolog): implicated via orthology, IEA based on DRD4 (Hsa)
- ngf.L (nerve growth factor L homeolog): marker via orthology, IEA based on NGF (Hsa)
- ngf.S (nerve growth factor S homeolog): marker via orthology, IEA based on NGF (Hsa)
- trpv1.L (transient receptor potential cation channel, subfamily V, member 1 L homeolog): implicated via orthology, IEA based on TRPV1 (Hsa)
- trpv1.S (transient receptor potential cation channel, subfamily V, member 1 S homeolog): implicated via orthology, IEA based on TRPV1 (Hsa)
